Organism: Sus scrofa
Source: Gene Ontology annotations
Aspect: biological process
Evidence codes: IBA biological aspect of ancestor; IDA direct assay; IEA electronic annotation

Genes annotated directly (4):
- ERFE (erythroferrone): involved in, IBA
- INS (insulin): involved in, IDA PMID:7513704; IEA
- IGF2 (insulin like growth factor 2): involved in, IBA
- C1QTNF12 (C1q and TNF related 12): involved in, IBA

Genes annotated directly: involved in, IEA (4):
- IRS1 (insulin receptor substrate 1)
- NR1H4 (nuclear receptor subfamily 1 group H member 4)
- PTPN11 (protein tyrosine phosphatase non-receptor type 11)
- ZBTB7B (zinc finger and BTB domain containing 7B)

Further genes annotated to more specific terms (2):
CTSD, PTPN1

GO term: positive regulation of insulin receptor signaling pathway
Any process that increases the frequency, rate or extent of insulin receptor signaling.
Identifier: GO:0046628
Synonyms: positive regulation of insulin receptor signalling pathway; up regulation of insulin receptor signaling pathway; up-regulation of insulin receptor signaling pathway; upregulation of insulin receptor signaling pathway
Parent terms: is a positive regulation of signal transduction; is a regulation of insulin receptor signaling pathway; is a positive regulation of cellular response to insulin stimulus
Regulates: positively regulates insulin receptor signaling pathway
Child terms with annotated genes: insulin receptor recycling (2)
